Organism: Homo sapiens
Source: Enrichr library DepMap WG CRISPR Screens Broad CellLines 2019
Set type: genes whose CRISPR knockout reduces the fitness of a cancer cell line
Resource: https://depmap.org/

Genes (291):
AAAS, ABCB10, ACTG1, ACTR5, ADAT3, ADNP, ALKBH1, ANKS6, ARMC6, ASF1B, ASPM, ATP23, ATP5F1A, ATP5MG, ATP5PB, ATP5PF, ATP5PO, ATP6V0D1, ATXN7L3, BCDIN3D, BMPR1A, BTAF1, C19orf38, C3orf38, CAMKK2,
CAND1, CARS2, CASC3, CATSPERD, CBLN1, CCDC30, CCNC, CD1D, CDC25B, CDV3, CELA2A, CENPP, CEP135, CEP152, CEP55, CFAP77, CHRND, CHTF18, CIMAP2, CIROZ, CLPB, CLPP, CMIP, CNEP1R1, COA5,
COA6, COG6, COP1, COX11, COX19, COX6A1, COXFA4, CPAMD8, CROCC, CRYGB, CS, CTBP2, CTDNEP1, CTDSP2, CTXN1, CYB5R4, CYFIP1, CYP4F11, CYP4F2, DDA1, DDN, DDX39B, DET1, DIDO1, DLG5,
DMRTA2, DNAJC19, DNM1, DPY30, DTD2, DVL3, DYRK1A, E2F1, E2F3, EED, EHMT1, EMC2, EPC2, ERBB2, ERBB3, ESPN, FAM186A, FBXW11, FIS1, FOSL2, FOXM1, FSAF1, GATB, GPAT2, GPI,
GPR179, GSX2, GTF2F1, GTF2H2, GTF3C3, H1-4, H2BC18, HCRTR1, HNRNPA1, HNRNPA2B1, HNRNPCL1, HS6ST1, HTRA2, IDH3A, IFT57, ITGAV, ITGB5, KCNA10, KIF20B, KLF7, KNTC1, KPNA2, KRT17, KRTAP5-9, LARP1,
LARP4, LCE1E, LIMS1, LIN54, LTBP3, MALSU1, MAP1LC3B, MARCHF9, MASP2, MAST3, MED23, MED24, MEN1, MEX3A, MGAT1, MICOS13, MRM2, MRM3, MRPL1, MRPL23, MRPL24, MRPL46, MRPL47, MRPL48, MRPL51,
MRPS18C, MRPS2, MTERF4, MTG1, MTRFR, MUC20, MYG1, NACC1, NBPF15, NDUFA10, NDUFA5, NDUFA9, NDUFAF1, NDUFAF7, NDUFB2, NDUFB3, NDUFB7, NDUFS1, NDUFS3, NDUFS8, NISCH, NMNAT1, NOA1, NPIPB6, NR0B2,
NXT1, OPA1, OR1E2, OR2A1, OR5H1, OR7G2, PA2G4, PARN, PAX6, PCDHA4, PDCD6IP, PDE12, PEX1, PFDN4, PIK3CD, PITX1, PNRC2, POC1A, POLQ, POLR1G, POTEH, PRAMEF12, PRKAR1A, PSME2, PSPC1,
PTCD1, PTDSS1, PTMA, RBM33, REXO2, RMND1, RNF41, RPL26L1, RPP25L, RPS10, RPUSD3, RTN4IP1, SGCE, SGPP1, SLC16A5, SLC2A1, SLC35E2A, SLC39A10, SMAGP, SMG8, SOX2, SP1, SPACA7, SPATA31A5, SPDYE1,
SRSF4, STT3B, SUGP2, SUPT20H, SYT15, TADA1, TADA2B, TAF12, TAF13, TAF1A, TAF4, TAMALIN, TEAD4, TEFM, TEPSIN, TFDP2, THEMIS2, TIGIT, TIMM17A, TIMMDC1, TLK2, TMA7, TMCO6, TMEM127, TMEM165,
TMEM208, TMEM240, TMEM242, TMEM82, TNPO1, TOMM70, TRA2A, TRAF2, TRIM28, TRIM49C, TRIP13, TRMT10C, TRNP1, TRUB2, TSC22D2, TUBD1, TULP1, TUSC2, TWF1, TXNDC9, UBE4B, UCHL5, UMPS, UPF3A, USH1G,
USP17L5, VKORC1L1, VPS36, VPS72, VWA8, WWTR1, XPOT, YME1L1, YWHAZ, ZBTB7A, ZC3H10, ZFP36L1, ZNF335, ZNF593, ZNHIT1, ZZZ3

Gene list: LN-319
